Organism: Mus musculus
Source: Alliance of Genome Resources curated wild-type expression
Aspect: anatomical structure

Genes expressed here (1):
- Dlx3 (distal-less homeobox 3): (TS22, knock-in reporter) PMID:24948010

Further genes annotated to more specific terms (1):
Fgf10

Structure: forearm skin
Identifier: EMAPA:18056
Parent terms: is a arm skin; part of forearm
Child terms with annotated genes: forearm dermis (1)
